# PMC8812806-TEMI A 2019559 SM7135.docx-1-STAT1 STAT1

Organism: Homo sapiens
Source: Enrichr library Rummagene transcription factors
Set type: gene sets mined from supplementary tables of open-access papers
Resource: https://rummagene.com/

Genes (12):
- IL10 (interleukin 10)
- IL15 (interleukin 15)
- IL6 (interleukin 6)
- IRF3 (interferon regulatory factor 3)
- IRF5 (interferon regulatory factor 5)
- IRF7 (interferon regulatory factor 7)
- ISG15 (ISG15 ubiquitin like modifier)
- MX1 (MX dynamin like GTPase 1)
- MX2 (MX dynamin like GTPase 2)
- NFKB1 (nuclear factor kappa B subunit 1)
- OAS1 (2'-5'-oligoadenylate synthetase 1)
- STAT1 (signal transducer and activator of transcription 1)

Study: PMC8812806
